Organism: Sus scrofa
Source: Gene Ontology annotations
Aspect: biological process
Evidence codes: IBA biological aspect of ancestor; IEA electronic annotation; ISS sequence or structural similarity

Genes annotated directly (4):
- RLN3 (relaxin 3): involved in, IBA; IEA
- PDE6G (phosphodiesterase 6G): involved in, IBA
- C3 (complement C3): involved in, IEA; ISS
- PDE6H (phosphodiesterase 6H): involved in, IBA

Genes annotated directly: involved in, IEA (5):
GAS2L2, GPER1, KLK5, KLK6, PHB1

Further genes annotated to more specific terms (11):
ACP3, CAV2, F2, GRP, GSK3A, LRRK2, POMC, PRKCA, RGS2, TREM2, VPS35

GO term: positive regulation of G protein-coupled receptor signaling pathway
Any process that activates or increases the frequency, rate or extent of G protein-coupled receptor signaling pathway activity.
Identifier: GO:0045745
Synonyms: positive regulation of G protein coupled receptor protein signaling pathway; positive regulation of G protein coupled receptor protein signalling pathway; positive regulation of G-protein coupled receptor protein signaling pathway; positive regulation of G-protein coupled receptor protein signalling pathway; positive regulation of G-protein-coupled receptor protein signaling pathway; positive regulation of G-protein-coupled receptor protein signalling pathway
Parent terms: is a regulation of G protein-coupled receptor signaling pathway; is a positive regulation of signal transduction
Regulates: positively regulates G protein-coupled receptor signaling pathway
Child terms with annotated genes: positive regulation of dopamine receptor signaling pathway (3); positive regulation of adenosine receptor signaling pathway (1); positive regulation of chemokine-mediated signaling pathway (1); positive regulation of adenylate cyclase-activating adrenergic receptor signaling pathway (1); positive regulation of adenylate cyclase-activating G protein-coupled receptor signaling pathway (2); positive regulation of angiotensin-activated signaling pathway (1); positive regulation of phospholipase C-activating G protein-coupled receptor signaling pathway (3)
